Curated Gene Ontology annotations of one organism
Evidence codes: ISS sequence or structural similarity

GTPase activity (molecular function, GO:0003924)
- H-RAS (GTPase HRas): enables, ISS

Organism: Moloney murine sarcoma virus
